# suxamethonium

Organism: Homo sapiens
Source: DrugCentral

Targets (5):
- CHRNA1 (cholinergic receptor nicotinic alpha 1 subunit): agonist; mechanism of action; ion channel
- CHRNB1 (cholinergic receptor nicotinic beta 1 subunit): agonist; mechanism of action; ion channel
- CHRND (cholinergic receptor nicotinic delta subunit): agonist; mechanism of action; ion channel
- CHRNE (cholinergic receptor nicotinic epsilon subunit): agonist; mechanism of action; ion channel
- CHRNG (cholinergic receptor nicotinic gamma subunit): agonist; mechanism of action; ion channel
